Term: tooth
Species: Rattus norvegicus
Database: TISSUES (Jensen lab), knowledge channel; confidence from 1 to 5
Description: 1: One of the hard bony appendages that are borne on the jaws or in many of the lower vertebrates on other bones in the walls of the mouth or pharynx and serve especially for the prehension and mastication of food and as weapons of offense and defense. 2: Any of various usually hard and sharp processes especially about the mouth of an invertebrate.
Identifier: BTO:0000397
Parent terms: part of mouth
Child terms with annotated genes: dental pulp (2)
Aspect: BrendaTissueOBO

Genes annotated directly (1):
- Gdf6 (growth differentiation factor 6): confidence 4, UniProtKB-RC

Further genes annotated to more specific terms (2):
Erp29, Gdf11
